MYOG (myogenin)
Homo sapiens, ChEA3 tissue library, cervix

Content: genes co-expressed with the factor in samples of this tissue

Co-expressed genes (300):
HMGB1P39, MTHFD2P1, CRX, CCDC27, PCDHB1, LMOD3, FCGR2A, ZDHHC15, DCUN1D3, SV2B, RPL21P122, SYT5, RNASEH2B, AP006285.1, AP006285.2, BCDIN3D, AARS1P1, ABC12-47043100G14.2, ABC9-43961700F1.1, ABCB10P1, ABHD17AP8, AC002127.2, AC004386.3, AC004866.1, AC005042.1,
AC005176.3, AC005357.1, AC005626.3, AC006070.12, AC006133.3, AC006133.7, AC006328.1, AC006335.10, AC006335.6, AC006366.3, AC006390.4, AC006445.1, AC006499.9, AC006987.5, AC006989.2, AC007115.3, AC007274.2, AC007274.5, AC007322.1, AC007322.3, AC007322.5, AC007322.7, AC007742.3, AC007967.3, AC007967.4,
AC008173.1, AC008622.1, AC008641.1, AC008746.10, AC008984.5, AC009121.1, AC009161.1, AC009237.13, LINC03052, AC009237.4, AC009237.5, AC009237.6, AC009491.1, AC009491.2, AC009494.3, AC009892.2, AC009892.5, AC009892.9, AC009947.2, AC009965.1, AC010086.5, AC010141.1, AC010141.4, AC010141.6, AC010141.8,
AC010153.3, AC010518.2, AC010518.3, AC010655.1, AC010731.6, AC011233.2, AC011380.1, AC011998.2, AC012005.2, AC012075.1, AC012363.1, AC013269.5, AC013442.1, AC016694.2, AC016734.1, AC016907.2, AC016991.1, AC017019.1, AC018880.2, AC018892.8, AC018902.1, AC019185.3, AC022210.1, AC023128.2, AC023274.4,
AC023274.6, AC024361.1, AC026449.1, AC037482.2, AC053503.2, AC055866.1, AC062016.1, AC063956.1, AC063956.2, AC068135.1, AC068287.1, AC069499.1, AC073130.2, AC078899.4, AC079767.3, AC083939.1, AC084121.14, AC087499.8, AC087651.1, AC087651.2, AC091069.1, AC091304.1, AC092421.1, AC092601.1, AC092628.3,
AC097463.2, AC098784.1, AC103563.2, AC103563.6, AC104389.1, AC104389.2, AC104581.1, AC105009.1, AC106883.1, AC114755.2, AC126407.1, AC127391.3, AC133104.2, AC136896.2, AC151960.1, ACTR3BP1, ACTR3BP6, AE000659.41, AE000660.21, AF196972.10, AF228730.13, AF254982.2, AGGF1P5, AGGF1P6, AGKP1,
AL049872.1, AL135842.1, AL138751.1, AL158839.1, AL162426.1, AL356135.1, AL645922.1, ALDH7A1P3, ALDH7A1P4, AMELY, AP000244.11, AP000350.8, AP000435.3, AP000457.2, AP000567.27, AP001506.1, AP001888.1, APOBEC3AP1, ARAFP1, ARAFP3, ARL2BPP8, ARSDP1, ARSFP1, ATG4AP1, ATP5F1AP8,
ATP5F1EP1, ATP5MGP5, ATP6V0E1P4, AZU1P1, BNIP3P18, BNIP3P2, BNIP3P23, BNIP3P31, BNIP3P34, BPY2, BPY2B, BPY2C, BPY2DP, BRK1P2, LINC02914, C1QL1P1, CDRT15P5, C2orf69P3, C2orf69P4, CDRT15P2, CDX4, CDY1, CDY10P, CDY11P, CDY12P,
CDY13P, CDY14P, CDY15P, CDY17P, CDY18P, CDY19P, CDY1B, CDY20P, CDY22P, CDY23P, CDY2A, CDY2B, CDY3P, CDY4P, CDY5P, CDY6P, CDY8P, CDY9P, CEACAMP3, CFTRP1, CFTRP2, CFTRP3, CH17-184J24.2, CH17-184J24.3, CH17-184J24.4,
CH17-212P11.6, CH17-220P3.1, CH17-220P3.2, CH17-220P3.3, CH17-223I5.1, CH17-223I5.10, CH17-223I5.7, CH17-60O17.1, CH17-60O17.6, CHEK2P4, CLUHP1, CLUHP2, CNN2P11, COX5BP8, COX6CP8, CR753845.1, CRB3P1, CRYGA, CRYGFP, CSN1S2AP, CSN2, CST12P, CST2P1, CST9LP1, CT476828.1,
CT476828.10, CT476828.12, CT476828.13, CT476828.14, CT476828.15, CT476828.16, CT476828.17, CT476828.18, CT476828.19, CT476828.2, CT476828.23, CT476828.24, CT476828.25, CT476828.3, CT476828.4, CT476828.6, CT476828.7, CT476828.8, CT476828.9, CT47A10, CT47A2, CT47A3, CT47A4, CT47A5, CT47A6,
CT47A8, CT47A9, CTA-125H2.3, CTA-21C21.1, CTA-415G2.2, CTB-31C7.3, CTB-83J4.3, CTBP2P1, CTC-258N23.3, CTC-281M20.3, CTC-360J11.7, CTC-457E21.4, CTC-457E21.7, CTC-459F4.8, CTC-575C13.3, CTD-2005D20.1, CTD-2022H16.1, CTD-2027G2.1, CTD-2031P19.4, CTD-2057D4.2, CTD-2060F24.1, CTD-2128F4.1, CTD-2144E22.11, CTD-2151A2.3, CTD-2151L9.2
